Organism: Mus musculus
Source: Alliance of Genome Resources disease annotations
Evidence codes: IEA electronic annotation

Associated genes (1):
- Slc34a1 (solute carrier family 34 (sodium phosphate), member 1): implicated via orthology, IEA based on SLC34A1 (Hsa)

Disease: hypophosphatemic nephrolithiasis/osteoporosis 1
A hypophosphatemic nephrolithiasis/osteoporosis that has material basis in heterozygous mutation in the SLC34A1 gene on chromosome 5q35.
Identifier: DOID:0080077
Synonyms: NPHLOP1
Parent terms: is a autosomal dominant disease; is a hypophosphatemic nephrolithiasis/osteoporosis
